Organism: Homo sapiens
Source: Enrichr library PheWeb 2019
Set type: genes mapped to variants associated with a trait
Resource: http://pheweb.sph.umich.edu/

Genes (19):
RP11-706O15.1, CCDC186, LUZP2, GRAMD2B, TRPM2, HAO1, EPHA7, SMAD2, INTS9, HMBOX1, SLC25A10, ATF7IP2, IL5RA, LIN9, MACROD2, SPINT4, DMRTA1, SOD2, PLXDC2

Gene set: Fracture of unspecified part of femur
